Gene set: Golgi transport complex
Species: Homo sapiens
Database: Enrichr library Jensen COMPARTMENTS
Set type: proteins located in a subcellular compartment
Resource: http://compartments.jensenlab.org/

Genes (10):
- COG1 (component of oligomeric golgi complex 1)
- COG2 (component of oligomeric golgi complex 2)
- COG4 (component of oligomeric golgi complex 4)
- COG5 (component of oligomeric golgi complex 5)
- COG6 (component of oligomeric golgi complex 6)
- COG7 (component of oligomeric golgi complex 7)
- COG8 (component of oligomeric golgi complex 8)
- DNAJC28 (DnaJ heat shock protein family (Hsp40) member C28)
- GOLGA3 (golgin A3)
- SCFD1 (sec1 family domain containing 1)
